Organism: Homo sapiens
Source: Enrichr library GO Biological Process 2026
Set type: genes annotated to a Gene Ontology biological process
Resource: http://www.geneontology.org/

Genes (39):
AKT1, AKT2, APP, ARNT, AVPR1B, CD244, EGF, GAPDHS, GPLD1, HIF1A, IFNG, IGF1, INS, INSR, IRS1, IRS2, MLST8, MLXIPL, MTOR, NFKB1, P2RX7, PDGFB, PFKFB1, PFKFB2, PFKFB3,
PFKFB4, PMAIP1, PRKAA1, PRKAA2, PRXL2C, PSEN1, PTH, PTH1R, RPTOR, SLC45A3, SLC4A4, SNCA, UCHL1, ZBTB20

Gene list: Positive Regulation of Carbohydrate Metabolic Process (GO:0045913)
